Gene set: Lymphadenitis
Species: Homo sapiens
Database: Enrichr library DisGeNET
Set type: genes associated with a disease
Resource: https://www.disgenet.org

Genes (29):
- ABCB1 (ATP binding cassette subfamily B member 1)
- ACSBG1 (acyl-CoA synthetase bubblegum family member 1)
- AKT1 (AKT serine/threonine kinase 1)
- CCL18 (C-C motif chemokine ligand 18)
- CCL19 (C-C motif chemokine ligand 19)
- CD68 (CD68 molecule)
- CX3CR1 (C-X3-C motif chemokine receptor 1)
- CXCL10 (C-X-C motif chemokine ligand 10)
- CXCL9 (C-X-C motif chemokine ligand 9)
- CYBA (cytochrome b-245 alpha chain)
- CYBB (cytochrome b-245 beta chain)
- FCRL4 (Fc receptor like 4)
- IFNG (interferon gamma)
- IFNGR1 (interferon gamma receptor 1)
- IGHV3-69-1 (immunoglobulin heavy variable 3-69-1 (pseudogene))
- IL12RB1 (interleukin 12 receptor subunit beta 1)
- IL3RA (interleukin 3 receptor subunit alpha)
- LOC102723407 (immunoglobulin heavy variable 4-38-2-like)
- MEFV (MEFV innate immunity regulator, pyrin)
- NCF1 (neutrophil cytosolic factor 1)
- NCF2 (neutrophil cytosolic factor 2)
- PTEN (phosphatase and tensin homolog)
- RAPH1 (Ras association (RalGDS/AF-6) and pleckstrin homology domains 1)
- SEMA6A (semaphorin 6A)
- SOCS1 (suppressor of cytokine signaling 1)
- SOCS3 (suppressor of cytokine signaling 3)
- TBC1D9 (TBC1 domain family member 9)
- TNFRSF1A (TNF receptor superfamily member 1A)
- TRBV20OR9-2 (T cell receptor beta variable 20/OR9-2 (non-functional))
